increased red blood cell distribution width
Mus musculus, Mouse Genome Informatics, Mammalian Phenotype annotations of single-gene genotypes

higher than normal coefficient of variance (reference range) of the red blood cell volume for an organism

Identifier: MP:0010067
Synonyms: high RDW; high red blood cell distribution width; increased erythrocyte distribution width; increased RBC distribution width; increased RBC size variability; increased red blood cell size variability
Parent terms: is a abnormal red blood cell distribution width
Child terms with annotated genes: anisocytosis (66)

Genes whose perturbation gives this phenotype (247):
- Kcnk13: Kcnk13<em1(IMPC)H>/Kcnk13<em1(IMPC)H>
- Ulk1: Ulk1<tm1.1Thsn>/Ulk1<tm1.1Thsn> PMID:18539900
- Gak: Gak<em1(IMPC)Ccpcz>/Gak<+>
- Elovl6: Elovl6<tm1b(EUCOMM)Hmgu>/Elovl6<+>
- Zfp574: Zfp574<em1Btlr>/Zfp574<em1Btlr> PMID:39047044
- Abi3bp: Abi3bp<tm1e.1(KOMP)Mbp>/Abi3bp<tm1e.1(KOMP)Mbp>
- Grin3b: Grin3b<tm1b(KOMP)Wtsi>/Grin3b<tm1b(KOMP)Wtsi>
- Clcnkb: Clcnkb<em1(IMPC)Mbp>/Clcnkb<em1(IMPC)Mbp>
- Smoc1: Smoc1<tm1b(EUCOMM)Wtsi>/Smoc1<+>
- Lepr: Lepr<tm1b(EUCOMM)Wtsi>/Lepr<tm1b(EUCOMM)Wtsi>
- Usp32: Usp32<em1(IMPC)Mhzh>/Usp32<+>
- Tcf7l2: Tcf7l2<tm1a(EUCOMM)Wtsi>/Tcf7l2<+>
- Pkhd1l1: Pkhd1l1<em1(IMPC)H>/Pkhd1l1<em1(IMPC)H>
- Tdp1: Tdp1<em1(IMPC)Tcp>/Tdp1<em1(IMPC)Tcp>
- Plekhf2: Plekhf2<em1(IMPC)Wtsi>/Plekhf2<em1(IMPC)Wtsi>
- Arhgap30 (Rho GTPase activating protein 30): Arhgap30<tm1a(EUCOMM)Wtsi>/Arhgap30<tm1a(EUCOMM)Wtsi>
- Izumo1r: Izumo1r<tm2a(KOMP)Wtsi>/Izumo1r<tm2a(KOMP)Wtsi>
- Tfrc: Tfrc<em1(IMPC)H>/Tfrc<+>; Tfrc<Rbc6>/Tfrc<+> PMID:28466468
- Kcna2: Kcna2<em1(IMPC)H>/Kcna2<+>
- Abcb4: Abcb4<em1(IMPC)H>/Abcb4<em1(IMPC)H>
- Spice1: Spice1<tm1b(EUCOMM)Hmgu>/Spice1<tm1b(EUCOMM)Hmgu>
- Disc1 (disrupted in schizophrenia 1): Disc1<tm1(DISC1/DISC1FP1,DISC1FP1/DISC1,DISC1)Xzho>/Disc1<del> PMID:24908665
- Podxl (podocalyxin-like): Podxl<em1(IMPC)H>/Podxl<+>
- Antxr2: Antxr2<em1(IMPC)Wtsi>/Antxr2<em1(IMPC)Wtsi>
- Abcg8 (ATP binding cassette subfamily G member 8): Abcg8<tm1b(KOMP)Wtsi>/Abcg8<tm1b(KOMP)Wtsi>
- Micu2: Micu2<tm1a(EUCOMM)Wtsi>/Micu2<tm1a(EUCOMM)Wtsi>
- Cldn18: Cldn18<tm1.1(KOMP)Vlcg>/Cldn18<tm1.1(KOMP)Vlcg>
- Emsy: Emsy<em1(IMPC)Ccpcz>/Emsy<+>
- Dmd: Dmd<em1(IMPC)Hmgu>/Dmd<em1(IMPC)Hmgu>
- Trappc9: Trappc9<tm1a(EUCOMM)Wtsi>/Trappc9<tm1a(EUCOMM)Wtsi>
- Cpox: Cpox<Rbc16>/Cpox<+> PMID:28600349
- Art4: Art4<tm1a(KOMP)Wtsi>/Art4<tm1a(KOMP)Wtsi>
- Fbxo36 (F-box protein 36): Fbxo36<tm1b(KOMP)Wtsi>/Fbxo36<tm1b(KOMP)Wtsi>
- Agtr1a: Agtr1a<em1(IMPC)Rbrc>/Agtr1a<em1(IMPC)Rbrc>
- Treml6: Trem6l<tm1b(KOMP)Wtsi>/Trem6l<tm1b(KOMP)Wtsi>
- Vps13c: Vps13c<tm1b(EUCOMM)Hmgu>/Vps13c<tm1b(EUCOMM)Hmgu>
- Tbc1d22a: Tbc1d22a<tm1b(KOMP)Wtsi>/Tbc1d22a<tm1b(KOMP)Wtsi>
- Cog6: Cog6<tm1a(EUCOMM)Wtsi>/Cog6<tm1a(EUCOMM)Wtsi>
- Cep15: Cep15<tm1b(KOMP)Wtsi>/Cep15<tm1b(KOMP)Wtsi>
- Adgrf5: Adgrf5<tm1b(KOMP)Wtsi>/Adgrf5<tm1b(KOMP)Wtsi>
- C2cd4b: C2cd4b<em1(IMPC)Wtsi>/C2cd4b<em1(IMPC)Wtsi>
- Irag1: Irag1<em1(IMPC)Ccpcz>/Irag1<em1(IMPC)Ccpcz>
- Ush1c: Ush1c<tm1a(KOMP)Wtsi>/Ush1c<tm1a(KOMP)Wtsi>
- Hbb-b1: Hbb-b1<MommeD7>/Hbb-b1<+> PMID:23040355; Hbb-b1<Rbc13>/Hbb-b1<+> PMID:23040355
- Hmox2: Hmox2<tm1b(EUCOMM)Hmgu>/Hmox2<tm1b(EUCOMM)Hmgu>
- Klf14: Klf14<tm1.1(KOMP)Vlcg>/Klf14<tm1.1(KOMP)Vlcg>
- Plag1: Plag1<em1(IMPC)Hmgu>/Plag1<em1(IMPC)Hmgu>
- Lztr1: Lztr1<tm1a(EUCOMM)Wtsi>/Lztr1<+>
- Med23: Med23<em1(IMPC)Wtsi>/Med23<+>
- Sbno1: Sbno1<tm1b(EUCOMM)Hmgu>/Sbno1<+>
- Irgm1: Irgm1<em1(IMPC)Wtsi>/Irgm1<em1(IMPC)Wtsi>
- Ppia (peptidylprolyl isomerase A): Ppia<em1(IMPC)Mbp>/Ppia<em1(IMPC)Mbp>
- Dcun1d3: Dcun1d3<em1(IMPC)Wtsi>/Dcun1d3<em1(IMPC)Wtsi>
- Myct1: Myct1<em1(IMPC)Mbp>/Myct1<em1(IMPC)Mbp>
- Prkag1: Prkag1<tm1.2Mfor>/Prkag1<tm1.2Mfor> PMID:20881209
- Timm8a1 (translocase of inner mitochondrial membrane 8A1): Timm8a1<em1(IMPC)Tcp>/Timm8a1<em1(IMPC)Tcp>
- Mpzl2: Mpzl2<tm1b(EUCOMM)Hmgu>/Mpzl2<+>
- Rnf10: Rnf10<tm1b(KOMP)Wtsi>/Rnf10<tm1b(KOMP)Wtsi>
- Kcne2: Kcne2<tm1a(EUCOMM)Wtsi>/Kcne2<tm1a(EUCOMM)Wtsi> PMID:25127743
- Rasa3: Rasa3<scat>/Rasa3<scat> PMID:33370780
- Rpl32: Rpl32<tm1b(EUCOMM)Hmgu>/Rpl32<tm1b(EUCOMM)Hmgu>
- Syt9: Syt9<em1(IMPC)Tcp>/Syt9<em1(IMPC)Tcp>
- Nelfa: Nelfa<em1(IMPC)Tcp>/Nelfa<+>
- Sbf1: Sbf1<em1(IMPC)Mbp>/Sbf1<em1(IMPC)Mbp>
- Rreb1: Rreb1<tm1b(EUCOMM)Wtsi>/Rreb1<+>
- Spz1: Spz1<em1(IMPC)Mbp>/Spz1<em1(IMPC)Mbp>
- 4930591A17Rik: 4930591A17Rik<tm1a(KOMP)Wtsi>/4930591A17Rik<tm1a(KOMP)Wtsi>
- Spred2 (sprouty-related EVH1 domain containing 2): Spred2<em1(IMPC)Mbp>/Spred2<em1(IMPC)Mbp>
- Hbb-bh2: Hbb-bh2<tm1b(EUCOMM)Hmgu>/Hbb-bh2<tm1b(EUCOMM)Hmgu>
- Entpd6: Entpd6<tm1a(KOMP)Wtsi>/Entpd6<tm1a(KOMP)Wtsi>
- Fcrla: Fcrla<tm1b(KOMP)Wtsi>/Fcrla<tm1b(KOMP)Wtsi>
- Wdr27: Wdr27<em1(IMPC)Ccpcz>/Wdr27<em1(IMPC)Ccpcz>
- Rit1: Rit1<em1(IMPC)Mbp>/Rit1<em1(IMPC)Mbp>
- Pla2g2e: Pla2g2e<tm1b(EUCOMM)Wtsi>/Pla2g2e<tm1b(EUCOMM)Wtsi>
- Pdik1l: Pdik1l<em1(IMPC)Mbp>/Pdik1l<em1(IMPC)Mbp>
- Tkt: Tkt<em1(IMPC)H>/Tkt<+>
- Col4a5 (collagen, type IV, alpha 5): Col4a5<tm1b(EUCOMM)Wtsi>/Col4a5<tm1b(EUCOMM)Wtsi>
- Itch (itchy, E3 ubiquitin protein ligase): Itch<tm1b(EUCOMM)Hmgu>/Itch<tm1b(EUCOMM)Hmgu>
- Nt5c3: Nt5c3<em1(IMPC)Tcp>/Nt5c3<em1(IMPC)Tcp>
- Lrrk1: Lrrk1<tm1b(KOMP)Wtsi>/Lrrk1<tm1b(KOMP)Wtsi>
- Tfap4: Tfap4<tm1.1(KOMP)Vlcg>/Tfap4<tm1.1(KOMP)Vlcg>
- Tbc1d20: Tbc1d20<em1(IMPC)Mbp>/Tbc1d20<+>
- Snrnp40: Snrnp40<em1Btlr>/Snrnp40<swp> PMID:31427773
- Lpin2: Lpin2<tm1Reue>/Lpin2<tm1Reue> PMID:22908270; Lpin2<tm1b(KOMP)Wtsi>/Lpin2<tm1b(KOMP)Wtsi>
- Tal1: Tal1<tm1Por>/Tal1<tm1Por> PMID:18550854
- Sall3: Sall3<tm1.1(KOMP)Mbp>/Sall3<+>
- Wdr11: Wdr11<em1(IMPC)Mbp>/Wdr11<em1(IMPC)Mbp>
- Map3k1 (mitogen-activated protein kinase kinase kinase 1): Map3k1<tm1a(KOMP)Wtsi>/Map3k1<+>
- Chst10: Chst10<em1(IMPC)Hmgu>/Chst10<em1(IMPC)Hmgu>
- Rtn4rl2 (reticulon 4 receptor-like 2): Rtn4rl2<em1(IMPC)Mbp>/Rtn4rl2<em1(IMPC)Mbp>
- Eps8l1: Eps8l1<tm2b(KOMP)Wtsi>/Eps8l1<tm2b(KOMP)Wtsi>
- Zfp445: Zfp445<tm1b(EUCOMM)Hmgu>/Zfp445<tm1b(EUCOMM)Hmgu>
- Susd1: Susd1<em1(IMPC)H>/Susd1<em1(IMPC)H>
- Kcnn1: Kcnn1<tm1b(KOMP)Wtsi>/Kcnn1<tm1b(KOMP)Wtsi>
- Stpg4: Stpg4<em1(IMPC)Rbrc>/Stpg4<em1(IMPC)Rbrc>
- Nrxn1: Nrxn1<tm1b(KOMP)Wtsi>/Nrxn1<tm1b(KOMP)Wtsi>
- 1700025G04Rik: 1700025G04Rik<em1(IMPC)Mbp>/1700025G04Rik<em1(IMPC)Mbp>
- Nudcd3: Nudcd3<em1(IMPC)Wtsi>/Nudcd3<em1(IMPC)Wtsi>
- Nrsn2: Nrsn2<em1(IMPC)Kmpc>/Nrsn2<em1(IMPC)Kmpc>
- Fgd5: Fgd5<em1(IMPC)Mbp>/Fgd5<+>
- Mettl24: Mettl24<tm1a(KOMP)Wtsi>/Mettl24<tm1a(KOMP)Wtsi>
- Rgsc16: Rgsc16/Rgsc16<+>
- Rab2a: Rab2a<em2(IMPC)Tcp>/Rab2a<+>
- Khsrp: Khsrp<em1(IMPC)Mbp>/Khsrp<em1(IMPC)Mbp>
- Usp54: Usp54<tm1b(KOMP)Wtsi>/Usp54<tm1b(KOMP)Wtsi>
- Arhgef15: Arhgef15<tm1.1(KOMP)Vlcg>/Arhgef15<tm1.1(KOMP)Vlcg>
- Zfpm1: Zfpm1<tm1.1Geab>/Zfpm1<tm1.1Geab> PMID:19927129
- Leprot: Leprot<tm2a(KOMP)Wtsi>/Leprot<tm2a(KOMP)Wtsi>
- Fer: Fer<em1(IMPC)Tcp>/Fer<+>
- Fbxo11: Fbxo11<tm2b(EUCOMM)Wtsi>/Fbxo11<+>
- Fbxo7: Fbxo7<tm1a(EUCOMM)Wtsi>/Fbxo7<tm1a(EUCOMM)Wtsi>; Fbxo7<tm1a(EUCOMM)Wtsi>/Fbxo7<tm1a(EUCOMM)Wtsi> PMID:30840666
- Tmem97 (transmembrane protein 97): Tmem97<tm1.1(KOMP)Vlcg>/Tmem97<tm1.1(KOMP)Vlcg>
- Gigyf2: Gigyf2<tm1b(EUCOMM)Wtsi>/Gigyf2<tm1b(EUCOMM)Wtsi>
- Cand2: Cand2<tm1a(EUCOMM)Wtsi>/Cand2<tm1a(EUCOMM)Wtsi>
- Atg4b: Atg4b<tm1b(EUCOMM)Hmgu>/Atg4b<tm1b(EUCOMM)Hmgu>
- Cxcr2 (C-X-C motif chemokine receptor 2): Cxcr2<tm1a(EUCOMM)Wtsi>/Cxcr2<tm1a(EUCOMM)Wtsi>
- Ddx55: Ddx55<tm1a(EUCOMM)Wtsi>/Ddx55<+>
- Galnt18: Galnt18<tm1b(KOMP)Wtsi>/Galnt18<tm1b(KOMP)Wtsi>
- Emc8 (ER membrane protein complex subunit 8): Emc8<tm1b(EUCOMM)Hmgu>/Emc8<+>
- Stx5a: Stx5a<tm1b(EUCOMM)Hmgu>/Stx5a<+>
- Ltn1: Ltn1<tm1b(EUCOMM)Hmgu>/Ltn1<tm1b(EUCOMM)Hmgu>
- Gpc1: Gpc1<em1(IMPC)Mbp>/Gpc1<em1(IMPC)Mbp>
- Ckb: Ckb<tm1.1(KOMP)Wtsi>/Ckb<tm1.1(KOMP)Wtsi>
- Dus2: Dus2<tm1b(EUCOMM)Wtsi>/Dus2<+>
- Ppp3r2: Ppp3r2<tm1.1(KOMP)Vlcg>/Ppp3r2<tm1.1(KOMP)Vlcg>
- Pdcd7: Pdcd7<em1(IMPC)Mbp>/Pdcd7<+>
- Rinl: Rinl<em1(IMPC)Mbp>/Rinl<em1(IMPC)Mbp>
- Ttc28: Ttc28<tm1b(EUCOMM)Hmgu>/Ttc28<tm1b(EUCOMM)Hmgu>
- Slfn14: Slfn14<em1(IMPC)Tcp>/Slfn14<em1(IMPC)Tcp>
- Mir144: Mir144/Mir451a<tm1.1Mjwe>/Mir144/Mir451a<tm1.1Mjwe> PMID:20679398; Mir144/Mir451a<tm1.2Doca>/Mir144/Mir451a<tm1.2Doca> PMID:20513743
- Ces2f: Ces2f<tm1b(KOMP)Wtsi>/Ces2f<tm1b(KOMP)Wtsi>
- Tagln2: Tagln2<em1(IMPC)Tcp>/Tagln2<em1(IMPC)Tcp>
- Prkab1 (protein kinase, AMP-activated, beta 1 non-catalytic subunit): Prkab1<tm1b(KOMP)Wtsi>/Prkab1<tm1b(KOMP)Wtsi>; Prkab1<tm1b(KOMP)Wtsi>/Prkab1<tm1b(KOMP)Wtsi> PMID:27666489
- Natd1: Natd1<tm1b(EUCOMM)Wtsi>/Natd1<tm1b(EUCOMM)Wtsi>
- Wars1: Wars1<tm1b(EUCOMM)Hmgu>/Wars1<+>
- Tnip1: Tnip1<tm1b(EUCOMM)Hmgu>/Tnip1<tm1b(EUCOMM)Hmgu>
- Adipor1: Adipor1<tm1b(EUCOMM)Hmgu>/Adipor1<tm1b(EUCOMM)Hmgu>
- Hpf1: Hpf1<em1(IMPC)Wtsi>/Hpf1<em1(IMPC)Wtsi>
- Nemp1: Nemp1<em1(IMPC)Mbp>/Nemp1<em1(IMPC)Mbp>
- Gsta4: Gsta4<tm1b(EUCOMM)Hmgu>/Gsta4<tm1b(EUCOMM)Hmgu>
- Tex261: Tex261<tm1b(EUCOMM)Wtsi>/Tex261<tm1b(EUCOMM)Wtsi>
- Dbn1: Dbn1<tm1b(KOMP)Wtsi>/Dbn1<+>
- Dnase1l3 (deoxyribonuclease 1-like 3): Dnase1l3<em1(IMPC)Mbp>/Dnase1l3<em1(IMPC)Mbp>
- Ccdc122: Ccdc122<tm1a(KOMP)Wtsi>/Ccdc122<tm1a(KOMP)Wtsi>
- Fcho2 (FCH domain only 2): Fcho2<tm1b(EUCOMM)Hmgu>/Fcho2<+>
- Ireb2: Ireb2<tm1.1Eal>/Ireb2<tm1.1Eal> PMID:24896637
- Gda: Gda<tm1a(KOMP)Wtsi>/Gda<tm1a(KOMP)Wtsi>
- Apbb1ip: Apbb1ip<em1(IMPC)Ccpcz>/Apbb1ip<em1(IMPC)Ccpcz>
- Osbpl8: Osbpl8<em1(IMPC)Tcp>/Osbpl8<em1(IMPC)Tcp>
- Klf13: Klf13<tm1Coll>/Klf13<tm1Coll> PMID:18285334
- Il20ra: Il20ra<tm1.1(KOMP)Vlcg>/Il20ra<tm1.1(KOMP)Vlcg>
- Tnks: Tnks<em1(IMPC)Hmgu>/Tnks<em1(IMPC)Hmgu>
- Ftl1: Ftl1<em1(IMPC)Rbrc>/Ftl1<em1(IMPC)Rbrc>
- Klf3: Klf3<Gt(XS0187)Wtsi>/Klf3<Gt(XS0187)Wtsi> PMID:23874215; Klf3<Gt(CH0516)Wtsi>/Klf3<Gt(CH0516)Wtsi> PMID:23874215
- Gna11: Gna11<tm1b(EUCOMM)Wtsi>/Gna11<tm1b(EUCOMM)Wtsi>
- Gimap5: Gimap5<m1Btlr>/Gimap5<m1Btlr> PMID:20190135
- Man2a1: Man2a1<em1(IMPC)Hmgu>/Man2a1<em1(IMPC)Hmgu>
- Tmem11: Tmem11<em1(IMPC)Tcp>/Tmem11<em1(IMPC)Tcp>
- Trim16: Trim16<em1(IMPC)Tcp>/Trim16<em1(IMPC)Tcp>
- Fgb: Fgb<tm1.1(KOMP)Vlcg>/Fgb<tm1.1(KOMP)Vlcg>
- Herc1: Herc1<em3(IMPC)Wtsi>/Herc1<em3(IMPC)Wtsi>
- Dph6: Dph6<tm1a(KOMP)Wtsi>/Dph6<tm1a(KOMP)Wtsi>
- Myh7b: Myh7b<tm1a(KOMP)Wtsi>/Myh7b<tm1a(KOMP)Wtsi>
- Gfpt2 (glutamine fructose-6-phosphate transaminase 2): Gfpt2<tm1b(EUCOMM)Wtsi>/Gfpt2<tm1b(EUCOMM)Wtsi>
- Hagh: Hagh<em1(IMPC)Tcp>/Hagh<em1(IMPC)Tcp>
- Mfsd1: Mfsd1<em1(IMPC)Tcp>/Mfsd1<em1(IMPC)Tcp>
- Mrap2: Mrap2<tm1a(EUCOMM)Wtsi>/Mrap2<tm1a(EUCOMM)Wtsi>
- Mir451a: Mir144/Mir451a<tm1.1Mjwe>/Mir144/Mir451a<tm1.1Mjwe> PMID:20679398; Mir144/Mir451a<tm1.2Doca>/Mir144/Mir451a<tm1.2Doca> PMID:20513743; Mir451a<tm1.2Doca>/Mir451a<tm1.2Doca> PMID:20513743
- Shld1: Shld1<em1(IMPC)Wtsi>/Shld1<em1(IMPC)Wtsi>
- Rap1gap: Rap1gap<em1(IMPC)H>/Rap1gap<em1(IMPC)H>
- Elmo1: Elmo1<tm1a(EUCOMM)Wtsi>/Elmo1<tm1a(EUCOMM)Wtsi>
- Runx1: Runx1<tm2.1Gss>/Runx1<tm2.1Gss> PMID:23823022
- Ap4e1: Ap4e1<tm1b(KOMP)Wtsi>/Ap4e1<tm1b(KOMP)Wtsi>
- Pdzd8: Pdzd8<tm1b(EUCOMM)Wtsi>/Pdzd8<tm1b(EUCOMM)Wtsi>
- Fech: Fech<m1Pas>/Fech<m1Pas> PMID:1939658
- Oprl1: Oprl1<em1(IMPC)Mbp>/Oprl1<em1(IMPC)Mbp>
- Drg1: Drg1<em1(IMPC)Tcp>/Drg1<+>
- Ninj2: Ninj2<tm1a(KOMP)Wtsi>/Ninj2<tm1a(KOMP)Wtsi>
- Cdc42: Cdc42<tm1b(EUCOMM)Hmgu>/Cdc42<+>
- Mtmr1: Mtmr1<tm2b(KOMP)Wtsi>/Y
- Ppp1r15a: Ppp1r15a<em2(IMPC)H>/Ppp1r15a<em2(IMPC)H>
- Arrdc4: Arrdc4<em1(IMPC)Tcp>/Arrdc4<em1(IMPC)Tcp>
- Crlf3: Crlf3<em1(IMPC)Wtsi>/Crlf3<em1(IMPC)Wtsi>
- Pxdc1: Pxdc1<tm1e.1(KOMP)Wtsi>/Pxdc1<tm1e.1(KOMP)Wtsi>
- Atp4a: Atp4a<m1Btlr>/Atp4a<m1Btlr> PMID:21976678
- Hook2: Hook2<em1(IMPC)Tcp>/Hook2<em1(IMPC)Tcp>
- Pdgfc: Pdgfc<tm1b(EUCOMM)Hmgu>/Pdgfc<+>
- Heph: Heph<em1(IMPC)Ccpcz>/Y
- Fbrsl1: Fbrsl1<em1(IMPC)Tcp>/Fbrsl1<em1(IMPC)Tcp>
- Stra6l: Stra6l<tm1b(KOMP)Wtsi>/Stra6l<tm1b(KOMP)Wtsi>
- Notch3: Notch3<tm1.1(KOMP)Vlcg>/Notch3<tm1.1(KOMP)Vlcg>
- Xpo7: Xpo7<tm1d(KOMP)Wtsi>/Xpo7<tm1d(KOMP)Wtsi> PMID:35973480; Xpo7<em1.1Gmkf>/Xpo7<em1.1Gmkf> PMID:35973480
- Sgsm1: Sgsm1<tm1b(EUCOMM)Wtsi>/Sgsm1<tm1b(EUCOMM)Wtsi>
- Dync1li1: Dync1li1<em1(IMPC)Tcp>/Dync1li1<+>
- Il6ra: Il6ra<em1(IMPC)Wtsi>/Il6ra<em1(IMPC)Wtsi>
- Tceal9: Tceal9<tm1a(KOMP)Wtsi>/Y
- Prkg1: Prkg1<tm2.1Naw>/Prkg1<tm2.1Naw> PMID:18443297
- Nexmif: Nexmif<em1(IMPC)Tcp>/Y
- Gnptg: Gnptg<em1(IMPC)Mbp>/Gnptg<em1(IMPC)Mbp>
- Sdc4: Sdc4<tm2b(KOMP)Wtsi>/Sdc4<tm2b(KOMP)Wtsi>
- Cxcl13: Cxcl13<em2(IMPC)H>/Cxcl13<em2(IMPC)H>
- Ampd2: Ampd2<tm1b(EUCOMM)Hmgu>/Ampd2<+>
- Atp5f1e: Atp5f1e<tm1b(EUCOMM)Wtsi>/Atp5f1e<+>
- Arpc1b: Arpc1b<tm1a(EUCOMM)Wtsi>/Arpc1b<tm1a(EUCOMM)Wtsi>
- Slc51b: Slc51b<em1(IMPC)Mbp>/Slc51b<em1(IMPC)Mbp>
- Xrcc5 (X-ray repair complementing 5): Xrcc5<em1(IMPC)Ccpcz>/Xrcc5<em1(IMPC)Ccpcz>
- Prxl2b: Prxl2b<tm1b(EUCOMM)Hmgu>/Prxl2b<tm1b(EUCOMM)Hmgu>
- Trex1: Trex1<em1(IMPC)Ccpcz>/Trex1<em1(IMPC)Ccpcz>
- Naxe (NAD(P)HX epimerase): Naxe<tm1b(EUCOMM)Hmgu>/Naxe<tm1b(EUCOMM)Hmgu>
- Kat2b (K(lysine) acetyltransferase 2B): Kat2b<em1(IMPC)Wtsi>/Kat2b<em1(IMPC)Wtsi>
- Elmod1: Elmod1<tm1b(EUCOMM)Hmgu>/Elmod1<tm1b(EUCOMM)Hmgu>
- Vil1 (villin 1): Vil1<em1(IMPC)Wtsi>/Vil1<em1(IMPC)Wtsi>
- Mki67 (antigen identified by monoclonal antibody Ki 67): Mki67<em1(IMPC)Mbp>/Mki67<em1(IMPC)Mbp>
- Epg5: Epg5<em1(IMPC)H>/Epg5<em1(IMPC)H>
- Id3: Id3<em1(IMPC)Mbp>/Id3<em1(IMPC)Mbp>
- Slc29a3: Slc29a3<em1(IMPC)Wtsi>/Slc29a3<em1(IMPC)Wtsi>
- Klk5: Klk5<tm2b(KOMP)Wtsi>/Klk5<tm2b(KOMP)Wtsi>
- Tmprss6: Tmprss6<tm1Dgen>/Tmprss6<tm1Dgen> PMID:20200349
- Prkaa1 (protein kinase, AMP-activated, alpha 1 catalytic subunit): Prkaa1<tm1Sbj>/Prkaa1<tm1Sbj> PMID:19050047
- Cdk12: Cdk12<em1(IMPC)Tcp>/Cdk12<+>
- Col26a1: Col26a1<em3(IMPC)Tcp>/Col26a1<em3(IMPC)Tcp>
- Ptgis: Ptgis<em1(IMPC)Mbp>/Ptgis<em1(IMPC)Mbp>
- Cap2: Cap2<tm1b(EUCOMM)Wtsi>/Cap2<+>
- Tcim: Tcim<tm1Icle>/Tcim<tm1Icle> PMID:24937306
- Cavin3: Cavin3<tm1.1(KOMP)Vlcg>/Cavin3<tm1.1(KOMP)Vlcg>
- Hycc1: Hycc1<em1(IMPC)Ccpcz>/Hycc1<em1(IMPC)Ccpcz>
- Zswim1: Zswim1<tm1b(KOMP)Mbp>/Zswim1<tm1b(KOMP)Mbp>
- Lyn: Lyn<tm1b(EUCOMM)Hmgu>/Lyn<tm1b(EUCOMM)Hmgu>
- Slc1a4: Slc1a4<tm1e(KOMP)Wtsi>/Slc1a4<tm1e(KOMP)Wtsi>
- Vps33a: Vps33a<em2(IMPC)Tcp>/Vps33a<+>
- Gpr146: Gpr146<em1(IMPC)H>/Gpr146<em1(IMPC)H>
- Commd9: Commd9<tm1b(KOMP)Wtsi>/Commd9<+>
- Sik3 (SIK family kinase 3): Sik3<tm1a(EUCOMM)Hmgu>/Sik3<tm1a(EUCOMM)Hmgu>
- Rapgef4: Rapgef4<em1(IMPC)H>/Rapgef4<+>
- Cnot7: Cnot7<em1(IMPC)Rbrc>/Cnot7<em1(IMPC)Rbrc>
- 4933402N03Rik: 4933402N03Rik<tm2a(KOMP)Wtsi>/4933402N03Rik<tm2a(KOMP)Wtsi>
- Dcaf5: Dcaf5<em1(IMPC)Ccpcz>/Dcaf5<em1(IMPC)Ccpcz>
- Zfp474: Zfp474<em1(IMPC)Ccpcz>/Zfp474<em1(IMPC)Ccpcz>
- Btf3: Btf3<em1(IMPC)Tcp>/Btf3<+>
- Ift80: Ift80<tm1a(KOMP)Wtsi>/Ift80<+>
- Acot5: Acot5<tm1a(KOMP)Wtsi>/Acot5<tm1a(KOMP)Wtsi>
- Nutm1: Nutm1<tm1b(KOMP)Wtsi>/Nutm1<tm1b(KOMP)Wtsi>
- Paip1: Paip1<em1(IMPC)Tcp>/Paip1<em1(IMPC)Tcp>
- Kcnn4: Kcnn4<em1(IMPC)Ccpcz>/Kcnn4<em1(IMPC)Ccpcz>
- Spns3: Spns3<em1(IMPC)Tcp>/Spns3<em1(IMPC)Tcp>
- Usp22: Usp22<tm1a(KOMP)Wtsi>/Usp22<+>
- Ahsp: Ahsp<tm1.1Mjwe>/Ahsp<tm1.1Mjwe> PMID:15545996

Further genes annotated to more specific terms (52):
Rgsc859, Rgsc278, Hba-a1, Jak2, Rgsc630, Ep300, Bnip3l, Ttc7, E2f4, Rgsc546, Chordc1, Hmox1, Rgsc758, Prdx1, Slc11a2, Lig1, Hbb, Rgsc375, Ank1, Rgsc485, Rgsc538, Rgsc460, Rgsc471, Rgsc486, Foxp3,
Rgsc411, Wdr45, Hba, Sptb, Cdk5rap2, Uros, Rgsc461, Rgsc548, Npm1, Jak1, Rgsc919, Klf1, Rgsc930, Slc40a1, Hk1, Hba-x, Spta1, Epor, Rgsc393, Trf, Pdgfrb, Nfe2l2, Rgsc747, Exoc6, Rgsc350,
Abcg5, Rgsc719
